Organism: Sus scrofa
Source: Gene Ontology annotations
Aspect: biological process
Evidence codes: IEA electronic annotation; ISS sequence or structural similarity

Genes annotated directly (1):
- SOX4 (SRY-box transcription factor 4): involved in, ISS; IEA

Genes annotated directly: involved in, IEA (12):
AGER, ERN1, GPER1, KAT5, MIR320, PCK1, PRKAA1, PRKAA2, RACK1, RPTOR, SLC12A7, USF2

Genes annotated directly: involved in, IEA; ISS (4):
- CYP7A1 (cytochrome P450 family 7 subfamily A member 1)
- KCNB1 (potassium voltage-gated channel subfamily B member 1)
- OGT (O-linked N-acetylglucosamine (GlcNAc) transferase)
- UCP2 (uncoupling protein 2)

Further genes annotated to more specific terms (7):
- MLXIPL (MLX interacting protein like)
- RAB11FIP2 (RAB11 family interacting protein 2)
- PTPRN (protein tyrosine phosphatase receptor type N)
- FSHB (follicle stimulating hormone subunit beta)
- USF1 (upstream transcription factor 1)
- FSHR (follicle stimulating hormone receptor)
- PTPRN2 (protein tyrosine phosphatase receptor type N2)

GO term: cellular response to glucose stimulus
Any process that results in a change in state or activity of a cell (in terms of movement, secretion, enzyme production, gene expression, etc.) as a result of a glucose stimulus.
Identifier: GO:0071333
Parent terms: is a intracellular glucose homeostasis; is a response to glucose; is a cellular response to hexose stimulus
Child terms with annotated genes: glucose mediated signaling pathway (4); insulin secretion involved in cellular response to glucose stimulus (5)
